hyperphosphatasia with impaired intellectual development syndrome
Caenorhabditis elegans, Alliance of Genome Resources disease annotations

An autosomal recessive intellectual developmental disorder characterized by hyperphosphatasia and intellectual disability. Distinctive facial features including hypertelorism, long palpebral fissures, a nose with a broad bridge and a rounded tip, downturned corners of the mouth, and a thin upper lip are also often observed.

Identifier: DOID:0070431
Synonyms: HPMRS; hyperphosphatasia-intellectual disability syndrome; hyperphosphatasia with intellectual disability syndrome; hyperphosphatasia with mental retardation; hyperphosphatasia with mental retardation syndrome; Mabry disease
Parent terms: is a autosomal recessive intellectual developmental disorder; is a phosphorus metabolism disease; is a Multiple Abnormalities
Child terms with annotated genes: hyperphosphatasia with impaired intellectual development syndrome 5 (1); hyperphosphatasia with impaired intellectual development syndrome 1 (1); hyperphosphatasia with impaired intellectual development syndrome 2 (1); hyperphosphatasia with impaired intellectual development syndrome 3 (4); hyperphosphatasia with impaired intellectual development syndrome 4 (1)
Evidence codes: IEA electronic annotation

Associated genes (1):
- pgap-3 (Post-GPI attachment to proteins factor 3): implicated via orthology, IEA based on PGAP3 (Hsa)

Further genes annotated to more specific terms (7):
pgap-2, pigo-1, pigv-1, pigw-1, T23B12.5, Y38F1A.8, ZK185.4
